Organism: Homo sapiens
Source: miEAA, NPInter mature

microRNAs (74):
hsa-miR-100-5p, hsa-miR-101-3p, hsa-miR-1255a, hsa-miR-1255b-5p, hsa-miR-1265, hsa-miR-146a-3p, hsa-miR-182-3p, hsa-miR-183-3p, hsa-miR-188-3p, hsa-miR-196a-3p, hsa-miR-19a-3p, hsa-miR-19b-1-5p, hsa-miR-19b-2-5p, hsa-miR-200b-3p, hsa-miR-200c-3p, hsa-miR-2052, hsa-miR-2053, hsa-miR-2113, hsa-miR-2115-3p, hsa-miR-25-3p, hsa-miR-26b-3p, hsa-miR-29a-3p, hsa-miR-302a-3p, hsa-miR-302b-3p, hsa-miR-302c-3p,
hsa-miR-302d-3p, hsa-miR-302e, hsa-miR-3117-3p, hsa-miR-3120-3p, hsa-miR-3128, hsa-miR-3143, hsa-miR-32-3p, hsa-miR-33a-3p, hsa-miR-361-3p, hsa-miR-363-3p, hsa-miR-367-3p, hsa-miR-369-3p, hsa-miR-372-3p, hsa-miR-373-3p, hsa-miR-4255, hsa-miR-4282, hsa-miR-429, hsa-miR-4307, hsa-miR-466, hsa-miR-493-3p, hsa-miR-501-3p, hsa-miR-507, hsa-miR-515-3p, hsa-miR-520a-3p, hsa-miR-520b-3p,
hsa-miR-520c-3p, hsa-miR-520d-3p, hsa-miR-520e-3p, hsa-miR-548c-3p, hsa-miR-548d-3p, hsa-miR-548l, hsa-miR-548n, hsa-miR-548x-3p, hsa-miR-557, hsa-miR-559, hsa-miR-570-3p, hsa-miR-590-3p, hsa-miR-592, hsa-miR-595, hsa-miR-603, hsa-miR-616-3p, hsa-miR-624-3p, hsa-miR-630, hsa-miR-633, hsa-miR-641, hsa-miR-92a-1-5p, hsa-miR-92b-3p, hsa-miR-944, hsa-miR-96-3p

microRNA set: FOXN2
